Organism: Homo sapiens
Source: miEAA, NPInter mature

microRNAs (1):
hsa-miR-494-3p

microRNA set: RP11-112J3.15
